# GO0043266 regulation of potassium ion transport

Organism: Homo sapiens
Source: miEAA, miRWalk GO mature

microRNAs (2):
- hsa-miR-335-5p
- hsa-miR-26b-5p
